HEY1 (hes related family bHLH transcription factor with YRPW motif 1)
Homo sapiens, TransmiR v3, literature

Repressed microRNAs (1):
- hsa-mir-223: PMID 26838552
